Organism: Homo sapiens
Source: miEAA, NPInter mature

microRNAs (1):
hsa-miR-361-3p

microRNA set: NONHSAG035743
